positive regulation of CD40 signaling pathway (GO:2000350)
Homo sapiens, miEAA, GO Annotations indirect mature

microRNAs (1):
hsa-miR-34a-5p
